Organism: Xenopus tropicalis
Source: Alliance of Genome Resources disease annotations
Evidence codes: IEA electronic annotation

Associated genes (1):
- mmp21 (matrix metallopeptidase 21): implicated via orthology, IEA based on MMP21 (Hsa)

Disease: visceral heterotaxy 7
A visceral heterotaxy that is characterized by complex congenital heart malformations and/or situs inversus and caused by defects in the normal left-right asymmetric positioning of internal organs and that has material basis in homozygous or compound heterozygous mutation in the MMP21 gene on chromosome 10q26.
Identifier: DOID:0051021
Synonyms: HTX7; Visceral Heterotaxy 7, Autosomal
Parent terms: is a autosomal recessive disease; is a Visceroatrial Heterotaxy, Autosomal Recessive
